Set: MP_INCREASED_CELLULAR_SENSITIVITY_TO_GAMMA_IRRADIATION_INDUCED_CELL_DEATH
Species: Mus musculus
Database: MSigDB 2026.2.Mm, Mammalian Phenotype Ontology
Description: increased incidence of cell death following exposure to gamma-irradiation
Exact source: MP:0002007

Members (51):
Nbn, Crebbp, Xrcc4, Cradd, Cdc25a, Cops6, Mcm9, Rnf8, Wee1, Ccng1, Sod2, Ninj1, Akt1, Fen1, Swap70, Prkdc, Rad54b, Ddx39b, Dclre1c, Tigar, Rad50, Eef1a2, Cdkn1a, Ang, Nhej1,
Ptgs1, Bad, Xrcc6, Hmgn1, Parp2, Uimc1, Pnp, Xrcc2, Rad51, Ercc3, Rad9b, Mxd3, Apex1, Sirt1, Mcph1, Mcm8, Elavl1, Ddias, Brca1, Stat6, Parp14, Rad54l, Abraxas1, Atm, Lig4,
Trp73
